GO term: positive regulation of bleb assembly
Species: Mus musculus
Database: Gene Ontology annotations
Description: Any process that activates or increases the frequency, rate or extent of bleb assembly.
Identifier: GO:1904172
Synonyms: positive regulation of cell blebbing; up regulation of bleb assembly; up regulation of cell blebbing; up-regulation of bleb assembly; up-regulation of cell blebbing; upregulation of bleb assembly
Parent terms: is a positive regulation of plasma membrane bounded cell projection assembly; is a regulation of bleb assembly
Regulates: positively regulates bleb assembly
Aspect: biological process
Evidence codes: IEA electronic annotation; ISO sequence orthology; ISS sequence or structural similarity

Genes annotated directly (2):
- Anln (anillin, actin binding protein): involved in, ISS; IEA; ISO
- P2rx7 (purinergic receptor P2X, ligand-gated ion channel, 7): involved in, IEA; ISO
